GO term: guanylate cyclase complex, soluble
Species: Homo sapiens
Database: Gene Ontology annotations
Description: Complex that possesses guanylate cyclase activity and is not bound to a membrane.
Identifier: GO:0008074
Parent terms: is a catalytic complex; part of cytosol
Aspect: cellular component
Evidence codes: IBA biological aspect of ancestor; IDA direct assay; IEA electronic annotation; IPI physical interaction; TAS traceable author statement

Genes annotated directly (3):
- GUCY1A1 (guanylate cyclase 1 soluble subunit alpha 1): part of, TAS PMID:1352257; IDA PMID:23505436; IPI PMID:23505436; IBA
- GUCY1B1 (guanylate cyclase 1 soluble subunit beta 1): part of, TAS PMID:1352257; IDA PMID:23505436; IPI PMID:23505436; IBA; 1 more
- GUCY1A2 (guanylate cyclase 1 soluble subunit alpha 2): part of, IDA PMID:9742221; IBA; IEA
